GO term: extracellularly ATP-gated monoatomic cation channel activity
Species: Mus musculus
Database: Gene Ontology annotations
Description: Enables the transmembrane transfer of a monoatomic cation by a channel that opens when ATP is bound by the channel complex or one of its constituent parts on the extracellular side of the plasma membrane.
Identifier: GO:0004931
Parent terms: is a excitatory extracellular ligand-gated monoatomic ion channel activity; is a ATP-gated ion channel activity; is a ligand-gated monoatomic cation channel activity
Aspect: molecular function
Evidence codes: IBA biological aspect of ancestor; IDA direct assay; IEA electronic annotation; IGI genetic interaction; IMP mutant phenotype; ISO sequence orthology; ISS sequence or structural similarity; TAS traceable author statement

Genes annotated directly (7):
- P2rx1 (purinergic receptor P2X, ligand-gated ion channel, 1): enables, IEA; IBA; ISO
- P2rx2 (purinergic receptor P2X, ligand-gated ion channel, 2): enables, IDA PMID:12917379; IGI with P2rx3 PMID:15081800; IMP PMID:15081800; IEA; 2 more
- P2rx3 (purinergic receptor P2X, ligand-gated ion channel, 3): enables, IGI with P2rx2 PMID:15081800; TAS PMID:9300827; IEA; ISS; 2 more
- P2rx4 (purinergic receptor P2X, ligand-gated ion channel 4): enables, IMP PMID:15081800; TAS PMID:9931497; IEA; ISS; 2 more
- P2rx5 (purinergic receptor P2X, ligand-gated ion channel, 5): enables, IDA PMID:11404011; IEA; ISO
- P2rx6 (purinergic receptor P2X, ligand-gated ion channel, 6): enables, TAS PMID:9852680; IEA; IBA; ISO
- P2rx7 (purinergic receptor P2X, ligand-gated ion channel, 7): enables, IMP PMID:12677010; IMP PMID:15713258; IEA; IBA; 1 more
